Organism: Homo sapiens
Source: miEAA, miRTarBase mature

microRNAs (121):
hsa-miR-1184 hsa-miR-1233-5p hsa-miR-1249-5p hsa-miR-1273h-5p hsa-miR-1304-3p hsa-miR-130a-3p hsa-miR-130b-3p hsa-miR-138-2-3p hsa-miR-142-3p hsa-miR-149-3p hsa-miR-150-5p hsa-miR-188-3p hsa-miR-192-5p hsa-miR-203b-3p hsa-miR-205-5p hsa-miR-20b-3p hsa-miR-2116-3p hsa-miR-215-5p hsa-miR-221-3p hsa-miR-28-3p hsa-miR-298 hsa-miR-301a-3p hsa-miR-301b-3p hsa-miR-3064-3p hsa-miR-30b-3p
hsa-miR-31-5p hsa-miR-3150b-3p hsa-miR-3156-3p hsa-miR-3158-5p hsa-miR-3162-3p hsa-miR-3171 hsa-miR-320b hsa-miR-328-5p hsa-miR-34c-3p hsa-miR-3666 hsa-miR-3688-5p hsa-miR-3689a-3p hsa-miR-3689b-3p hsa-miR-3689c hsa-miR-3925-5p hsa-miR-3934-5p hsa-miR-4252 hsa-miR-4264 hsa-miR-4295 hsa-miR-4301 hsa-miR-4418 hsa-miR-454-3p hsa-miR-4639-3p hsa-miR-4668-5p hsa-miR-4671-3p
hsa-miR-4688 hsa-miR-4713-5p hsa-miR-4722-5p hsa-miR-4728-5p hsa-miR-4773 hsa-miR-4779 hsa-miR-4784 hsa-miR-4793-3p hsa-miR-4795-5p hsa-miR-483-3p hsa-miR-486-3p hsa-miR-509-3-5p hsa-miR-509-5p hsa-miR-513b-3p hsa-miR-513c-5p hsa-miR-514b-5p hsa-miR-532-3p hsa-miR-548a-3p hsa-miR-548ac hsa-miR-548ae-3p hsa-miR-548ah-3p hsa-miR-548aj-3p hsa-miR-548am-3p hsa-miR-548aq-3p hsa-miR-548ar-3p
hsa-miR-548az-3p hsa-miR-548bb-3p hsa-miR-548d-3p hsa-miR-548e-3p hsa-miR-548f-3p hsa-miR-548h-3p hsa-miR-548j-3p hsa-miR-548x-3p hsa-miR-548z hsa-miR-552-3p hsa-miR-5582-3p hsa-miR-5584-5p hsa-miR-5681a hsa-miR-5701 hsa-miR-576-3p hsa-miR-6073 hsa-miR-6077 hsa-miR-652-3p hsa-miR-668-3p hsa-miR-6721-5p hsa-miR-6743-5p hsa-miR-6750-5p hsa-miR-6753-5p hsa-miR-6778-5p hsa-miR-6779-5p
hsa-miR-6780a-5p hsa-miR-6785-5p hsa-miR-6790-3p hsa-miR-6794-3p hsa-miR-6797-5p hsa-miR-6799-5p hsa-miR-6807-5p hsa-miR-6809-5p hsa-miR-6821-3p hsa-miR-6822-5p hsa-miR-6837-3p hsa-miR-6880-5p hsa-miR-6883-5p hsa-miR-6890-3p hsa-miR-7106-5p hsa-miR-7156-3p hsa-miR-7158-3p hsa-miR-765 hsa-miR-766-5p hsa-miR-7703 hsa-miR-92a-3p

microRNA set: PHF12
